Taxus cuspidata: curated Gene Ontology annotations
Source: UniProt-GOA
Evidence codes: EXP inferred from experiment; IDA direct assay; ISS sequence or structural similarity

10-deacetylbaccatin III 10-O-acetyltransferase activity (molecular function, GO:0050643)
- DBAT (10-deacetylbaccatin III 10-O-acetyltransferase): enables, IDA PMID:10639122

2-alpha-hydroxytaxane 2-O-benzoyltransferase activity (molecular function, GO:0050642)
- TBT (2-alpha-hydroxytaxane 2-O-benzoyltransferase): enables, IDA PMID:11095755

heme binding (molecular function, GO:0020037)
- T5aOH (Taxadiene 5-alpha-hydroxylase): enables, IDA

metal ion binding (molecular function, GO:0046872)
- T5aOH: enables, IDA

oxidoreductase activity, acting on paired donors, with incorporation or reduction of molecular oxygen, reduced flavin or flavoprotein as one donor, and incorporation of one atom of oxygen (molecular function, GO:0016712)
- T13aOH (Taxane 13-alpha-hydroxylase): enables, IDA PMID:38129385

phenylpropanoyltransferase activity (molecular function, GO:0102922)
- BAPT (Baccatin III:3-amino-3-phenylpropanoyltransferase): enables, IDA PMID:12232048

taxadien-5-alpha-ol O-acetyltransferase activity (molecular function, GO:0050638)
- TAT (Taxadien-5-alpha-ol O-acetyltransferase): enables, IDA PMID:10666320

taxadiene 5-alpha-hydroxylase activity (molecular function, GO:0050604)
- T5aOH: enables, IDA; enables, IDA PMID:38129385; enables, IDA PMID:18167342

taxane 10-beta-hydroxylase activity (molecular function, GO:0050597)
- T10bH (Taxane 10-beta-hydroxylase): enables, IDA PMID:11171980

taxane 13-alpha-hydroxylase activity (molecular function, GO:0050598)
- T13aOH: enables, IDA PMID:11707604

taxoid 14-beta-hydroxylase activity (molecular function, GO:0036203)
- T14bH (Taxoid 14-beta-hydroxylase): enables, IDA PMID:12729625

taxoid 2alpha-hydroxylase activity (molecular function, GO:0102365)
- T7BOH (Taxane 7-beta-hydroxylase): enables, EXP PMID:15157877

taxoid 7beta-hydroxylase activity (molecular function, GO:0036239)
- T7BOH: enables, IDA PMID:15157877

paclitaxel biosynthetic process (biological process, GO:0042617)
- T14bH: involved in, IDA PMID:12729625
- BAPT: involved in, IDA PMID:12232048
- TBT: involved in, IDA PMID:11095755
- DBAT: involved in, IDA PMID:10639122
- T10bH: involved in, IDA PMID:11171980
- T5aOH: involved in, IDA; involved in, IDA PMID:38129385; involved in, IDA PMID:18167342
- T13aOH: involved in, IDA PMID:38129385; involved in, IDA PMID:11707604
- T7BOH: involved in, IDA PMID:15157877
- TAT: involved in, IDA PMID:10666320

endoplasmic reticulum (cellular component, GO:0005783)
- T5aOH: located in, ISS
- T13aOH: located in, ISS
- T7BOH: located in, ISS
- TAT: located in, ISS

intracellular membrane-bounded organelle (cellular component, GO:0043231)
- T14bH: located in, IDA PMID:12729625
- T7BOH: located in, IDA PMID:15157877
